Gene list: process
Species: Homo sapiens
Database: Harmonizome dataset GeneRIF Biological Term Annotations
Set type: biological term
Association: gene-biological term associations from literature-supported statements describing functions of genes
Measurement: association by literature curation

Genes (1602):
A2M, AATF, ABCA1, ABCA12, ABCB1, ABCC1, ABCC5, ABCC8, ABL1, ACAP1, ACE, ACHE, ACKR1, ACKR3, ACTR5, ACVR1B, ACVRL1, ADA, ADAM10, ADAM12, ADAM17, ADAM19, ADAM28, ADAM33, ADAM8,
ADAMTS13, ADAMTS5, ADARB1, ADIPOQ, ADM, ADM2, ADORA2A, ADRA1A, ADRB1, ADRB2, AFAP1L2, AGER, AGFG1, AGO2, AGRN, AGT, AGTR1, AGTR2, AHR, AHSA1, AICDA, AIFM1, AJUBA, AKAP1, AKT1,
AKT2, AKTIP, ALB, ALCAM, ALDH1A1, ALDH1B1, ALKBH2, ALOX12B, ALOX5, ALOXE3, ALPK1, ALPL, AMOTL2, ANG, ANGPT1, ANGPT2, ANGPTL2, ANGPTL6, ANGPTL8, ANXA1, ANXA2, ANXA5, AOC3, AP2A1, AP2M1,
APC, APEX1, APOA1, APOA2, APOB, APOBEC3G, APOC1, APOC3, APOE, APOH, APP, AQP2, AQP3, AR, ARF1, ARF6, ARHGDIA, ARL6IP5, ARMS2, ARRB2, ASPN, ASPSCR1, ATF3, ATF4, ATF6,
ATG16L1, ATG7, ATM, ATP2A2, ATP2B4, ATP7B, ATR, ATRN, ATXN1, ATXN3, ATXN7, AURKA, AVP, AXIN1, AXIN2, AXL, B3GAT1, BACE1, BAG1, BAG3, BAG6, BAK1, BAX, BBC3, BCHE,
BCL2, BCL2A1, BCL2L1, BCL2L11, BCL2L13, BCL3, BCL6, BGLAP, BICD2, BID, BIRC5, BLM, BLVRA, BMI1, BMP2, BMP4, BMP7, BNIP3, BRAF, BRCA1, BRCA2, BRDT, BRF1, BRI3, BRINP1,
BRINP3, BRMS1, BSG, BTG1, BTG2, BTRC, BUB1B, C3, C6orf89, C9orf72, CA7, CACNA1A, CACNA1C, CACNB4, CACYBP, CALCA, CALD1, CALR, CAMK2D, CAMLG, CAMP, CAP2, CAPG, CAPN1, CAPN2,
CAPN3, CASP14, CASP2, CASP3, CASP7, CASP8, CASP9, CASQ1, CAV1, CBFA2T3, CBL, CBLB, CBS, CBX5, CCDC28B, CCDC88A, CCL19, CCL2, CCL20, CCL21, CCL22, CCL24, CCL3, CCL4, CCN2,
CCN3, CCNA1, CCND1, CCNE1, CCNH, CCNT2, CCR2, CCR5, CCR6, CCR7, CCS, CD14, CD151, CD200, CD226, CD24, CD247, CD27, CD274, CD34, CD36, CD3E, CD3G, CD4, CD40,
CD40LG, CD44, CD46, CD47, CD52, CD55, CD59, CD70, CD80, CD81, CD82, CD83, CD86, CD8A, CD8B, CD9, CDA, CDC20, CDC25A, CDC25B, CDC42, CDC7, CDH1, CDH11, CDH17,
CDH2, CDH5, CDHR5, CDK1, CDK16, CDK2, CDK2AP1, CDK5, CDK6, CDK7, CDK8, CDKN1A, CDKN1B, CDKN1C, CDKN2A, CDKN2B, CDKN2D, CDT1, CDX1, CDX2, CEACAM1, CEACAM3, CEBPA, CEBPB, CEBPD,
CELA1, CEMP1, CEP120, CEP152, CEP192, CERT1, CETP, CFH, CFL1, CFTR, CHCHD4, CHD1L, CHEK1, CHI3L1, CHRM3, CHUK, CIAO1, CIAO2A, CIAO2B, CIAPIN1, CIB1, CISH, CKS1B, CLCN1, CLCN3,
CLDN14, CLDN4, CLDN7, CLEC14A, CLEC7A, CLIC1, CLN3, CLPB, CLTC, CLTRN, CLU, CMA1, CNGA3, CNP, COG8, COIL, COL18A1, COL1A1, COL4A1, COL4A2, COL6A3, COMMD1, COMP, COMT, COPS3,
COPS5, COPS6, COQ7, CP, CPAP, CPE, CPEB1, CR1, CR2, CREB1, CRH, CRHBP, CRHR1, CRHR2, CRK, CRKL, CRP, CSF1, CSF2, CSF2RB, CSNK1A1, CSPG5, CST3, CST6, CSTB,
CTBP1, CTLA4, CTNNB1, CTNND1, CTSB, CTSG, CTSH, CTSK, CTSL, CTSV, CTSW, CTTN, CTXN3, CUL4A, CUX1, CX3CL1, CX3CR1, CXCL10, CXCL11, CXCL12, CXCL16, CXCL8, CXCR1, CXCR4, CYBA,
CYBB, CYCS, CYP24A1, CYP27B1, CYP2A6, CYP2C8, CYP2D6, CYP2R1, CYP3A4, CYTH1, DAPK1, DAXX, DCC, DCLRE1C, DDIT3, DDN, DDX47, DEFA1, DEFA5, DEFB104A, DEFB104B, DERL1, DERL2, DERL3, DES,
DFFB, DHX29, DHX9, DICER1, DKK1, DKK3, DKK4, DLC1, DMD, DMPK, DNAJB11, DNASE1, DND1, DNM1L, DNM2, DNMT1, DOCK9, DPH3, DPP4, DPYSL2, DRD1, DRD2, DTNBP1, DUOX2, DUSP6,
DYM, DYNLT1, DYRK3, E2F1, E2F5, ECM1, ECT2, EDA2R, EDIL3, EDN1, EDNRB, EEF2K, EFNB1, EGF, EGFL6, EGFR, EGR1, EHF, EHMT2, EIF2A, EIF2AK2, EIF3E, EIF3I, EIF4E, EIF4G1,
EIF6, ELANE, ELK1, ELN, EMD, ENG, ENTPD5, EP300, EPAS1, EPB41L4B, EPHA2, EPHB1, EPM2A, EPO, ERAP1, ERAS, ERBB2, ERBB3, ERBIN, ERCC1, ERCC2, ERCC3, ERCC4, ERCC6L, ERG,
ERP44, ERVW-1, ESR1, ESR2, ESRP1, ESRRA, ETS1, ETV4, ETV5, ETV6, EWSR1, EZH2, EZR, F13A1, F2, F2R, F2RL1, F3, F5, F7, F8, FABP3, FABP4, FAS, FASLG,
FASN, FAT1, FBN1, FBP1, FBRS, FBXO32, FCGR2A, FCGR2B, FCGR3A, FEN1, FEZ1, FGB, FGF1, FGF2, FGF4, FGFBP1, FGFR3, FIS1, FKBP4, FLG2, FLT1, FLT3, FMNL1, FMO1, FN1,
FOS, FOSL1, FOXC1, FOXL2, FOXO1, FOXO3, FOXP3, FRA6E, FRG2, FSCN1, FSHR, FST, FURIN, FUT2, FXN, FXYD5, FYN, FZD5, GAB1, GABARAP, GABARAPL2, GABPA, GADD45A, GAL3ST2, GALNT3,
GAN, GAS6, GATA1, GATA4, GC, GCHFR, GCLC, GCLM, GCM1, GDF15, GDF5, GET4, GFER, GGT1, GH1, GHR, GHRL, GJA1, GJB1, GJB2, GLI1, GLRA1, GLS, GLUD1, GLUD2,
GNA15, GNAT3, GNB3, GNLY, GNRH1, GOLPH3, GOT2, GP1BA, GP5, GP6, GPC3, GPC4, GPN1, GPS2, GRB2, GREM1, GRIN1, GRN, GRP, GSK3A, GSK3B, GSTM1, GSTO1, GSTP1, GUCY2C,
GZMB, GZMH, H2AC20, H2AX, H6PD, HABP2, HAVCR2, HAX1, HBA2, HBB, HBG1, HCAR2, HCAR3, HCRT, HDAC3, HDAC6, HDAC7, HDAC9, HEPH, HEY2, HGF, HGS, HHIP, HIF1A, HK2,
HLA-B, HLA-C, HLA-DPB1, HLA-DRB1, HLA-DRB5, HLA-G, HMGB1, HMGCR, HMMR, HMOX1, HMOX2, HNF1A, HNF4A, HNRNPD, HOXA10, HOXC13, HP, HPSE, HPSE2, HRAS, HRG, HRH1, HRH2, HSD11B1, HSP90AA1,
HSPA5, HSPA8, HSPA9, HSPB1, HSPD1, HSPG2, HSPH1, HTN3, HTR2A, HTRA2, HTT, IAPP, ICAM1, ICAM3, ID1, ID2, ID3, IDH2, IDO1, IER3, IFI16, IFITM1, IFNA1, IFNAR1, IFNB1,
IFNG, IGF1, IGF1R, IGF2, IGF2R, IGFBP2, IGFBP3, IGFBP6, IGHA1, IKBKG, IL10, IL12B, IL13, IL13RA1, IL13RA2, IL15, IL16, IL17A, IL18, IL18BP, IL18R1, IL1A, IL1B, IL1R2, IL2,
IL22, IL23A, IL27, IL2RA, IL3, IL32, IL33, IL4, IL4R, IL5, IL6, IL9, ILK, ING1, ING2, ING4, INHA, INHBB, INS, INSR, IQGAP1, IQSEC1, IRAK3, IRF1, IRF3,
IRS1, IRS2, ISG15, ITGA2, ITGA3, ITGA4, ITGA5, ITGA6, ITGA7, ITGAE, ITGAL, ITGAM, ITGAV, ITGB1, ITGB2, ITGB3, ITGB5, ITGB6, JAG1, JAK2, JUN, KARS1, KCNA2, KCNA3, KCNA4,
KCNA5, KCNH2, KCNIP3, KCNJ11, KCNJ2, KCNK3, KCNK5, KCNMA1, KCNN4, KCNQ1, KCNQ1OT1, KDM1A, KDM6B, KDR, KIF16B, KIF5B, KIR2DL4, KIR2DS2, KIR2DS4, KIR3DL1, KISS1, KIT, KL, KLC1, KLC2,
KLF4, KLHDC3, KLK7, KLRC1, KMT2A, KRAS, KRT10, KRT14, KRT5, KRT75, KRT8, L1CAM, LAMC2, LDLR, LEF1, LEP, LEPQTL1, LEPR, LGALS3, LGALS4, LGALS7, LGALS9, LGMN, LIF, LINGO1,
LMAN1L, LMNA, LPA, LPL, LRRC3B, LRRK2, LTBR, LTC4S, LTF, LY9, LY96, MAD2L1BP, MAGED1, MAOA, MAOB, MAP1LC3A, MAP2, MAP2K1, MAP3K1, MAP3K12, MAPK1, MAPK14, MAPK3, MAPK8, MAPK9,
MAPT, MARK2, MARK3, MASP1, MASP2, MATN2, MBL2, MC1R, MC4R, MCAM, MCL1, MCOLN1, MCOLN3, MCRS1, MCTS1, MDK, MDM2, MECP2, MED14, MED25, MEF2D, MERTK, MET, MFRP, MGAT5,
MGMT, MIF, MIR1-1, MIR101-1, MIR106B, MIR10A, MIR10B, MIR122, MIR125A, MIR127, MIR132, MIR140, MIR141, MIR142, MIR145, MIR146A, MIR146B, MIR155, MIR17, MIR191, MIR195, MIR199A1, MIR200A, MIR200B, MIR200C,
MIR203A, MIR21, MIR221, MIR222, MIR23A, MIR27B, MIR30D, MIR34A, MIR375, MIR424, MIR451A, MIR503, MIR506, MIR639, MIR650, MIR93, MIR98, MITF, MKI67, MLH1, MMAB, MME, MMP1, MMP10, MMP13,
MMP14, MMP2, MMP26, MMP3, MMP7, MMP9, MMRN2, MNAT1, MOK, MPL, MPO, MPZ, MR1, MRC1, MRE11, MRGPRX3, MRPL37, MSH2, MSH4, MSH5, MSL1, MSLN, MSRA, MSTN, MT1A,
MTA1, MTAP, MTDH, MTF1, MTHFR, MTMR3, MTNR1A, MTNR1B, MTOR, MTRF1L, MUC1, MUC16, MUC8, MUTYH, MVP, MX1, MX2, MYB, MYC, MYCN, MYH11, MYL9, MYLK, MYO1A, MYO5A,
MYO5B, MYO5C, NACC1, NAGPA, NAMPT, NANOG, NCAM1, NCAPD2, NCDN, NCOA1, NCOR1, NCOR2, NCR1, NDOR1, NDRG1, NDRG2, NDUFAF1, NDUFB11, NECTIN2, NEDD4, NEDD4L, NEDD8, NEDD9, NES, NEU1,
NEUROD1, NEWENTRY, NF1, NFASC, NFAT5, NFATC1, NFATC2, NFATC4, NFE2L2, NFKB1, NFKBIA, NGFR, NHLRC1, NIBAN1, NKX2-1, NKX2-5, NLGN4X, NLK, NLRP3, NME1, NOD1, NOD2, NOS1, NOS2, NOS3,
NOTCH1, NOTCH3, NOTCH4, NOX1, NOX4, NPC1, NPC2, NPHS1, NPHS2, NPM1, NPPB, NPR2, NQO1, NR1H2, NR1I2, NR3C1, NR4A2, NR5A1, NR5A2, NRG1, NRIP1, NRP1, NRXN3, NT5E, NTN1,
NTRK1, NUCLEOLIN, NUDT1, NUMA1, NUMB, NUP214, NUP98, NUPR1, OCRL, OGG1, OLIG1, OLR1, OR1D2, ORAI1, ORC6, ORM1, OSBP, OTUD7B, OTX2, OXTR, P2RX7, P2RY12, P2RY6, PABPN1, PADI4,
PAK1, PAM16, PARG, PARP1, PARVA, PAWR, PAX3, PC, PCK1, PCLAF, PCNA, PDCD1, PDCD1LG2, PDCD5, PDCD6IP, PDE4D, PDF, PDGFA, PDGFB, PDGFRA, PDGFRB, PDIA3, PDPK1, PDPN, PECAM1,
PELP1, PEX5L, PFN1, PGR, PHACTR1, PHB1, PHLPP1, PIAS4, PID1, PIK3CA, PIK3CG, PIKFYVE, PIN1, PKN1, PLA2G2A, PLA2G2E, PLA2G5, PLA2G6, PLA2G7, PLAT, PLAU, PLAUR, PLCG2, PLD1, PLD2,
PLEC, PLEKHM2, PLG, PLIN3, PLK1, PLK2, PLK4, PLSCR1, PLTP, PNPLA3, PNPLA6, PNPT1, POLB, POLL, POMC, POMP, POSTN, POT1, POU2AF1, POU2F1, POU5F1, PPARA, PPARD, PPARG, PPIA,
PPM1B, PPP1R10, PPP1R14A, PPP1R2, PPP2CA, PPP2R5C, PPP4C, PRAME, PRDM1, PRDM2, PRDX4, PRF1, PRG4, PRIMA1, PRKCA, PRKCB, PRKCD, PRKCE, PRKCZ, PRKD1, PRKDC, PRL, PRMT1, PRND, PRNP,
PROC, PROM1, PROZ, PRPF19, PRPF3, PRSS3, PRSS50, PSAP, PSEN1, PSENEN, PSIP1, PSMD10, PSMD8, PSME3, PSMG3, PTAFR, PTBP1, PTEN, PTGER2, PTGES, PTGS1, PTGS2, PTH, PTH1R, PTHLH,
PTMA, PTN, PTP4A3, PTPN11, PTPN13, PTPRC, PTPRG, PTPRZ1, PTS, PTX3, PVR, PXN, PYCARD, QPCT, RAB11A, RAB11FIP1, RAB17, RAB25, RAB27A, RAB7A, RAC1, RAC3, RAD18, RAD51, RAD52,
RAF1, RAG1, RAN, RAP1A, RAP1B, RAPGEF3, RAPH1, RARA, RB1, RBL2, RBM6, RBP4, RCAN1, RECK, RELA, RELB, RELN, RETN, REXO2, RHAG, RHBDF1, RHEB, RHOA, RHOB, RHOT1,
RHOT2, RIGI, RIOX2, RIPK1, RIPK2, RLIM, RLN1, RLN2, RNASE1, RNF19A, ROCK1, RPA1, RPL19, RPL29, RS1, RSAD2, RSF1, RSPO1, RSU1, RTL10, RTN1, RTN3, RTN4, RUNX1, RUNX1T1,
RXFP1, RXFP2, RXRA, S100A11, S100A13, S100A4, S100A6, S100B, S1PR1, S1PR3, S1PR5, SAA1, SAA@, SAR1A, SARAF, SATB1, SCAMP3, SCARB1, SCG3, SCGB1A1, SCIN, SCN1A, SCN5A, SCOC, SCRIB,
SDC4, SDHB, SEC24C, SELE, SELENBP1, SELL, SELP, SELPLG, SEMA4C, SEMA4D, SEMG1, SENP8, SEPTIN2, SEPTIN4, SERPINA3, SERPINB5, SERPINE1, SERPINE2, SERPINF1, SERPINH1, SET, SETX, SFMBT1, SFRP1, SFTPA1,
SFTPD, SGK1, SH3GL1, SHC1, SHH, SHOX2, SIAH2, SIGLEC6, SIRPA, SIRT1, SIRT6, SIVA1, SKI, SLAMF7, SLC10A2, SLC11A2, SLC12A1, SLC12A2, SLC12A5, SLC13A5, SLC14A1, SLC15A2, SLC16A1, SLC19A1, SLC19A2,
SLC19A3, SLC1A1, SLC22A2, SLC23A1, SLC25A4, SLC26A5, SLC2A1, SLC2A4, SLC30A2, SLC30A8, SLC3A2, SLC40A1, SLC46A1, SLC52A1, SLC52A3, SLC5A6, SLC6A4, SLC7A1, SLC7A5, SLIT2, SMAD1, SMAD2, SMAD3, SMAD4, SMAD7,
SMARCD2, SMG1, SMG6, SMPDL3A, SMU1, SMURF2, SNAI1, SNAI2, SNAP25, SNCA, SNCAIP, SNX1, SNX12, SOCS1, SOD1, SOD2, SORT1, SOST, SOX1, SOX2, SOX9, SP1, SP110, SP3, SP7,
SPA17, SPARC, SPHK1, SPICE1, SPINK1, SPINK5, SPINT2, SPP1, SPRY2, SPTA1, SPTBN1, SQSTM1, SRC, SRF, SRGN, SRRM2, SRRT, SRSF1, SRSF3, SRY, SSRP1, SST, SSTR1, SSTR2, ST6GAL1,
ST8SIA1, STAR, STARD13, STARD3, STAT1, STAT2, STAT3, STAT5A, STAT5B, STAT6, STIM1, STIM2, STK24, STK26, STK38L, STMN1, STOM, STS, STUB1, STX1A, STXBP1, SUMO1, SUMO3, SUPT16H, SUZ12,
SYK, TAC1, TADA3, TAL1, TAPBP, TARDBP, TBC1D16, TBX2, TBXA2R, TDP1, TECPR1, TELO2, TERF1, TERF2, TERT, TF, TFAM, TFAP2A, TFF1, TFF3, TFPI, TFRC, TGFA, TGFB1, TGFB2,
TGFBI, TGFBR1, TGFBR3, TGM2, TH, THBD, THBS1, THEM5, THRB, THY1, TIAM1, TIMP1, TIMP2, TJP1, TLR2, TLR3, TLR4, TLR5, TLR7, TLR8, TMEM8B, TMPRSS2, TNF, TNFAIP6, TNFRSF11A,
TNFRSF11B, TNFRSF18, TNFRSF1A, TNFRSF4, TNFRSF8, TNFSF10, TNFSF11, TNFSF13, TNFSF13B, TNFSF14, TNFSF15, TNFSF4, TNFSF9, TNNI2, TNXB, TOP1, TOP2A, TOR1A, TP53, TP53BP1, TP53I3, TP53INP1, TP63, TP73, TPH1,
TPH2, TPX2, TRA2B, TRAF3, TRAF6, TRAP1, TRB, TREM1, TREM2, TREX1, TRIM29, TRIM9, TRPA1, TRPC3, TRPM2, TRPM6, TRPM7, TRPM8, TRPS1, TRPV1, TRPV4, TRPV5, TRRAP, TSC1, TSG101,
TSHR, TSLP, TSPY1, TTI1, TTR, TWIST1, TWIST2, TXN2, TXNIP, TXNL4B, TYROBP, UBC, UBE2D3, UBE2I, UBE2L3, UBE3A, UBL4A, UBTF, UCHL1, UCP3, UGGT2, UGT1A6, UGT2B7, USP24, USP7,
UTS2, UTS2R, VAMP7, VASP, VAV1, VAV2, VCAM1, VCP, VCPIP1, VDR, VEGFA, VEGFC, VEGFD, VGLL4, VIM, VIP, VMP1, VPS35, VSX1, VWF, WAS, WASL, WFDC2, WIPI1, WNK4,
WNT4, WNT5A, WRAP53, WRN, WWOX, XBP1, XIAP, XPA, XPC, XPO1, XRCC1, XRCC4, XRCC5, XRCC6, XYLT1, YAP1, YBX1, YWHAQ, YY1, ZBTB33, ZBTB7B, ZEB1, ZMPSTE24, ZMYM2, ZNF267,
ZNF580, ZXDC
